Gene set: TG(20:1(11Z)/18:1(11Z)/18:3(6Z,9Z,12Z))
Species: Homo sapiens
Database: Harmonizome dataset HMDB Metabolites of Enzymes
Link: http://www.hmdb.ca/metabolites/HMDB50476
Set type: metabolite
Association: protein-metabolite associations by manual literature curation
Measurement: association by literature curation

Genes (34):
CPT1B, CEL, APOC3, APOB, P4HB, MOGAT3, CES1, MOGAT2, PNPLA4, CPT1A, PLB1, CD36, MOGAT1, PNLIPRP2, PNLIPRP1, LIPG, CPT2, DGAT1, LIPE, LIPF, MGLL, APOE, SLC27A1, APOA1, LIPC,
DGAT2, MTTP, APOA5, APOA4, CETP, LPL, PNPLA3, LIPA, PNLIP
